Organism: Homo sapiens
Source: Harmonizome dataset HMDB Metabolites of Enzymes
Set type: metabolite
Association: protein-metabolite associations by manual literature curation
Measurement: association by literature curation

Genes (34):
- CEL (carboxyl ester lipase)
- DGAT1 (diacylglycerol O-acyltransferase 1)
- LPL (lipoprotein lipase)
- LIPG (lipase G, endothelial type)
- MTTP (microsomal triglyceride transfer protein)
- MOGAT2 (monoacylglycerol O-acyltransferase 2)
- APOC3 (apolipoprotein C3)
- APOE (apolipoprotein E)
- APOA1 (apolipoprotein A1)
- PNLIP (pancreatic lipase)
- PNLIPRP2 (pancreatic lipase related protein 2 (gene/pseudogene))
- PNPLA4 (patatin like domain 4, phospholipase and triacylglycerol lipase)
- CPT1A (carnitine palmitoyltransferase 1A)
- APOB (apolipoprotein B)
- LIPC (lipase C, hepatic type)
- CES1 (carboxylesterase 1)
- LIPE (lipase E, hormone sensitive type)
- MOGAT1 (monoacylglycerol O-acyltransferase 1)
- MGLL (monoglyceride lipase)
- MOGAT3 (monoacylglycerol O-acyltransferase 3)
- APOA4 (apolipoprotein A4)
- CPT1B (carnitine palmitoyltransferase 1B)
- PLB1 (phospholipase B1)
- PNPLA3 (patatin like domain 3, 1-acylglycerol-3-phosphate O-acyltransferase)
- APOA5 (apolipoprotein A5)
- CPT2 (carnitine palmitoyltransferase 2)
- LIPF (lipase F, gastric type)
- SLC27A1 (solute carrier family 27 member 1)
- LIPA (lipase A, lysosomal acid type)
- DGAT2 (diacylglycerol O-acyltransferase 2)
- P4HB (prolyl 4-hydroxylase subunit beta)
- CETP (cholesteryl ester transfer protein)
- CD36 (CD36 molecule (CD36 blood group))
- PNLIPRP1 (pancreatic lipase related protein 1)

Gene set: TG(18:3(9Z,12Z,15Z)/22:5(4Z,7Z,10Z,13Z,16Z)/22:5(7Z,10Z,13Z,16Z,19Z))
Link: http://www.hmdb.ca/metabolites/HMDB55306
